Gene set: MP_ABSENT_B_WAVE
Species: Mus musculus
Database: MSigDB 2026.2.Mm, Mammalian Phenotype Ontology
Description: absence of the wave in the electroretinogram that reflects the health of the inner layers of the retina, including the ON bipolar cells and the Muller cells
Exact source: MP:0020439

Members (5):
- Iqcb1 (IQ calmodulin-binding motif containing 1)
- Cacna1f (calcium channel, voltage-dependent, alpha 1F subunit)
- Trpm1 (transient receptor potential cation channel, subfamily M, member 1)
- Prom1 (prominin 1)
- Rho (rhodopsin)
